microRNA set: ephrin receptor binding (GO:0046875)
Species: Rattus norvegicus
Database: miEAA, GO Annotations indirect mature

microRNAs (4):
- rno-miR-195-5p
- rno-miR-19b-3p
- rno-miR-21-5p
- rno-miR-93-5p
